megacystis-microcolon-intestinal hypoperistalsis syndrome
Drosophila melanogaster, Alliance of Genome Resources disease annotations

A syndrome that is characterized by marked dilatation of the bladder and microcolon and decreased intestinal peristalsis.

Identifier: DOID:0060610
Synonyms: Berdon syndrome; idiopathic intestinal pseudoobstruction; infantile visceral myopathy; megacystis-microcolon-intestinal hypoperistalsis syndrome, MMIH; megaduodenum and/or megacystis; MMIH
Parent terms: is a intestinal pseudo-obstruction; is a syndrome; is a Familial Visceral Myopathy; is a Multiple Abnormalities
Evidence codes: IEA electronic annotation

Associated genes (3):
- mAChR-A (muscarinic Acetylcholine Receptor, A-type): implicated via orthology, IEA based on Chrm3 (Mmu)
- sqh (spaghetti squash): implicated via orthology, IEA based on MYL9 (Hsa)
- zip (zipper): implicated via orthology, IEA based on MYH11 (Hsa), myh11a (Dre)
